Gene set: Anterior Uveitis
Species: Homo sapiens
Database: Harmonizome dataset DisGeNET Gene-Disease Associations
Link: https://www.disgenet.org/browser/0/1/0/C0042165
Set type: disease
Association: gene-disease associations curated from genetic association studies
Measurement: genetic association by data aggregation from genome-wide association and other genetic association studies

Genes (50):
- IL2 (interleukin 2)
- STAT4 (signal transducer and activator of transcription 4)
- IRF5 (interferon regulatory factor 5)
- CRP (C-reactive protein)
- IL19 (interleukin 19)
- TNFRSF1A (TNF receptor superfamily member 1A)
- CCL2 (C-C motif chemokine ligand 2)
- SOD2 (superoxide dismutase 2)
- ERAP1 (endoplasmic reticulum aminopeptidase 1)
- IL6 (interleukin 6)
- IL17A (interleukin 17A)
- CFB (complement factor B)
- RBM45 (RNA binding motif protein 45)
- CCR5 (C-C motif chemokine receptor 5)
- INAVA (innate immunity activator)
- HLA-B (major histocompatibility complex, class I, B)
- CFH (complement factor H)
- TNFRSF1B (TNF receptor superfamily member 1B)
- MIF (macrophage migration inhibitory factor)
- LTA (lymphotoxin alpha)
- IL23R (interleukin 23 receptor)
- CCL5 (C-C motif chemokine ligand 5)
- IL27 (interleukin 27)
- BTG3 (BTG anti-proliferation factor 3)
- CD59 (CD59 molecule (CD59 blood group))
- C3 (complement C3)
- BLTP1 (bridge-like lipid transfer protein family member 1)
- CTLA4 (cytotoxic T-lymphocyte associated protein 4)
- TNF (tumor necrosis factor)
- HLA-A (major histocompatibility complex, class I, A)
- SERPING1 (serpin family G member 1)
- LACC1 (laccase domain multifunctional purine nucleosidase 1)
- C4B (complement C4B (Chido/Rodgers blood group))
- IL17D (interleukin 17D)
- IL6R (interleukin 6 receptor)
- TGFB2 (transforming growth factor beta 2)
- CXCL8 (C-X-C motif chemokine ligand 8)
- C4B_2 (complement component 4B (Chido/Rodgers blood group), copy 2)
- HLA-DRB1 (major histocompatibility complex, class II, DR beta 1)
- NOS2 (nitric oxide synthase 2)
- TLR4 (toll like receptor 4)
- CCL3 (C-C motif chemokine ligand 3)
- IL1B (interleukin 1 beta)
- TLR2 (toll like receptor 2)
- PTPN22 (protein tyrosine phosphatase non-receptor type 22)
- IL37 (interleukin 37)
- SERPINA1 (serpin family A member 1)
- CCR1 (C-C motif chemokine receptor 1)
- PCLAF (PCNA clamp associated factor)
- C4A (complement C4A (Chido/Rodgers blood group))
